Curated Gene Ontology annotations of one organism
Evidence codes: ISS sequence or structural similarity

NADH dehydrogenase (ubiquinone) activity (molecular function, GO:0008137)
- MT-ND4L (NADH-ubiquinone oxidoreductase chain 4L): enables, ISS

cytoplasm (cellular component, GO:0005737)
- CRYAA (Alpha-crystallin A chain): located in, ISS

mitochondrial inner membrane (cellular component, GO:0005743)
- MT-CYB (Cytochrome b): located in, ISS
- MT-ND4L: located in, ISS

nucleus (cellular component, GO:0005634)
- CRYAA: located in, ISS

respiratory chain complex I (cellular component, GO:0045271)
- MT-ND4L: part of, ISS

Organism: Procavia capensis
